Organism: Homo sapiens
Source: Harmonizome dataset DisGeNET Gene-Disease Associations
Set type: disease
Association: gene-disease associations curated from genetic association studies
Measurement: genetic association by data aggregation from genome-wide association and other genetic association studies

Genes (36):
CTLA4, TYRP1, LYST, VPS39, CHM, VPS13B, FSD1L, IDH2, PRKAA1, FSD1, AP3B1, HPS1, RAB9A, PIK3R4, IDH1, TYR, HLCS, TLR4, FGL1, LTC4S, SYTL3, RAB7A, NBEAL1, MPO, LAMP1,
CYCS, ANXA5, PRKAB1, PRKAA2, TFF1, TLR2, ADAM8, ACTB, OCA2, RAB7B, BMP1

Gene list: Chediak-Higashi Syndrome
OMIM mapping confirmed by DO. [SN]. (Human Disease Ontology, DOID_2935)
Link: https://www.disgenet.org/browser/0/1/0/C0007965
